Set: Leigh Disease
Species: Homo sapiens
Database: Harmonizome dataset CTD Gene-Disease Associations
Description: A mitochondrial metabolism disease characterized by progressive loss of mental and movement abilities. Symptoms usually begin between ages of three months and two years and include loss of appetite, vomiting, irritability and seizure activity. (Human Disease Ontology, DOID_3652)
Link: http://ctdbase.org/detail.go?type=disease&acc=MESH:D007888
Set type: disease
Association: gene-disease associations by manual literature curation
Measurement: association by literature curation

Genes (15):
- TACO1 (translational activator of cytochrome c oxidase I)
- NDUFS8 (NADH:ubiquinone oxidoreductase core subunit S8)
- NDUFS7 (NADH:ubiquinone oxidoreductase core subunit S7)
- NDUFS4 (NADH:ubiquinone oxidoreductase subunit S4)
- NDUFS3 (NADH:ubiquinone oxidoreductase core subunit S3)
- BCS1L (BCS1 ubiquinol-cytochrome c reductase complex chaperone)
- DLD (dihydrolipoamide dehydrogenase)
- NDUFA2 (NADH:ubiquinone oxidoreductase subunit A2)
- COX15 (cytochrome c oxidase assembly factor COX15)
- SURF1 (SURF1 cytochrome c oxidase assembly factor)
- SDHA (succinate dehydrogenase complex flavoprotein subunit A)
- NDUFAF2 (NADH:ubiquinone oxidoreductase complex assembly factor 2)
- NDUFAF6 (NADH:ubiquinone oxidoreductase complex assembly factor 6)
- FOXRED1 (FAD dependent oxidoreductase domain containing 1)
- NDUFV1 (NADH:ubiquinone oxidoreductase core subunit V1)
